Set: regulation of dauer entry (GO:1905909)
Species: Caenorhabditis elegans
Database: WormEnrichr library GO Biological Process GeneRIF Predicted zscore
Set type: genes predicted for the term from their co-expression with genes already linked to it

Genes (200):
aat-5, abts-3, ace-2, amt-3, apt-9, arcp-1, C26D10.6, C34B4.2, C34B4.3, C44H9.5, cab-1, cal-4, camt-1, cdka-1, ceh-18, cha-1, ckk-1, ckr-2, clh-2, cpna-5, daf-4, daf-5, daf-7, dgk-5, DH11.5,
dkf-2, dlk-1, dmsr-1, dmsr-8, dop-1, dop-2, dop-3, dop-5, egl-10, egl-2, egl-4, egl-8, exp-2, F20D6.8, F21D12.3, F28C1.3, F32B5.6, F32B5.7, F35B12.10, F46G10.2, F54G2.1, F57C7.4, fbxa-24, flp-19, flp-9,
frm-8, frpr-5, gar-2, gbb-1, gbb-2, gcy-18, gcy-28, gem-1, glb-24, glc-3, glr-5, gpcp-1, gpr-158, grk-1, hda-4, hif-1, ida-1, ilcr-1, jip-1, jnk-1, jun-1, K02F2.5, K05F1.6, kcc-2, kcnl-1,
kcnl-2, kcnl-3, kin-1, klp-4, klu-2, kvs-1, lev-10, lgc-38, lgc-39, lgc-4, lgc-56, lim-9, lite-1, lron-5, M02E1.1, madd-4, madf-9, marc-5, mec-1, mec-18, mec-4, mec-9, mef-2, mfsd-6, mgl-2,
mgl-3, mpz-1, nca-2, ncr-1, ncx-4, nep-11, nep-26, nhr-138, nhr-88, nlp-14, nlp-8, nlp-99, npr-16, npr-18, npr-2, npr-27, npr-28, npr-29, nrx-1, nssp-70, pde-1, pde-3, pde-4, pde-6, pdf-1,
pdfr-1, pgal-1, pghm-1, pitp-1, pkc-1, plc-1, prhg-1, prk-1, qui-1, R13H7.2, rabx-5, rbf-1, rgs-6, ric-7, rpy-1, rskn-2, saeg-1, sbt-1, scd-2, scpl-1, seb-3, shk-1, shl-1, shw-1, sipa-1,
skn-1, slo-2, snet-1, snt-4, snt-5, srsy-2, T04C9.1, T07F12.4, T12A7.2, T27A10.2, T28D6.5, tag-180, tax-6, tbc-8, tent-5, tmc-1, tmem-132, tom-1, tpa-1, trk-1, trpp-8, twk-17, twk-43, tyra-3, unc-10,
unc-103, unc-104, unc-13, unc-14, unc-16, unc-2, unc-25, unc-26, unc-36, unc-41, unc-43, unc-49, unc-58, unc-77, unc-79, unc-80, unc-9, unk-1, W05F2.7, xbx-5, xbx-9, Y105C5A.15, ZC443.4, ZC581.9, ztf-17
